Organism: Homo sapiens
Source: Harmonizome dataset PFOCR Pathway Figure Associations 2024
Set type: pathway
Association: protein-pathway associations extracted from figures in published literature
Measurement: association by literature curation

Genes (9):
- CASP3 (caspase 3)
- BAX (BCL2 associated X, apoptosis regulator)
- CASP10 (caspase 10)
- TRADD (TNFRSF1A associated via death domain)
- FADD (Fas associated via death domain)
- BID (BH3 interacting domain death agonist)
- CASP7 (caspase 7)
- CASP9 (caspase 9)
- CASP8 (caspase 8)

Gene list: PMC10474147__F2
Necrosis and apoptosis: morphological features and signaling pathways (Pathway Figure Optical Character Recognition, )
Study: PMC10474147
Link: https://pfocr.wikipathways.org/figures/PMC10474147__F2.html
